MP:0001297 microphthalmia
Mus musculus, Enrichr library MGI Mammalian Phenotype 2017

Set type: genes associated with a phenotype

Genes (150):
Abi2 Acvr2a Adam17 Adsl Agps Alkbh1 Amn Arhgap33 Arhgap35 Asxl1 Atf4 Atmin Bmp4 Bmp7 Bmper Brd4 Cap2 Casp3 Cbs Cdk4 Cdkn2a Chd1 Chrna3 Cntrl Col4a1
Col4a2 Crim1 Cryaa Cryab Cryba1 Crybb2 Cryga Crygc Cryge Ctnnb1 Dhrs3 Dnah11 Dnm2 Dstn Dynll1 Egfr Ehd1 Ep300 Ercc2 Fanca Fancd2 Fat1 Fgf10 Fign Fkbp8
Foxc1 Foxe3 Fras1 Frem1 Frem2 Frs2 Fuz Gas1 Gja8 Gje1 Gli3 Gnpat Grip1 Grtp1 Gsdma3 Hectd1 Hesx1 Hhat Hip1 Hmx1 Hsf4 Hspg2 Ift54 Inpp5e Intu
Kat6b Katnb1 Kif7 Lama5 Lgr4 Lim2 Lmx1b Lrp2 Lrp6 Mab21l1 Maf Map3k1 Mcph1 Meis1 Mfsd2a Mip Mitf Mks1 Mmachc Msx2 Mtf1 Nat1 Ndst1 Nectin1 Nectin3
Nf1 Notch2 Otx2 Pah Pax6 Pcbd1 Pcnt Pdgfb Pfas Pgap1 Pign Pigv Pitx3 Ppp1r13l Rax Psph Pxdn Pygo2 Qsox1 Rab18 Dsc1 Rela Rere Rpgrip1l Rps7
Ryk Scrib Sfn Shh Sipa1l3 Sirt1 Slc40a1 Smoc1 Sox1 Sox11 Sox2 Spns2 Stra6 Supt4a Tctn2 Tgfa Thbs1 Tkt Tmem107 Trappc10 Twsg1 Vax2 Vsx2 Zic5 Zscan10
